sulfur compound biosynthetic process (GO:0044272)
Caenorhabditis elegans, WormEnrichr library Coexpression Predicted GO Biological Process 2018

Set type: genes predicted for the term from their co-expression with genes already linked to it

Genes (53):
- cpna-3 (VWFA domain-containing protein)
- F45G2.9 (rRNA methyltransferase 2, mitochondrial)
- inx-14 (Innexin-14)
- pzf-1 (Paired zinc finger protein 1)
- srh-200 (Serpentine Receptor, class H)
- rbx-2 (RING-box protein 2)
- fem-3 (Sex-determination protein fem-3)
- idi-1 (isopentenyl-diphosphate Delta-isomerase)
- cutc-1 (Copper homeostasis protein cutC homolog)
- srh-301 (Serpentine Receptor, class H)
- ate-1 (ATE_N domain-containing protein;Arginyl-tRNA--protein transferase 1)
- cyb-2.1 (G2/mitotic-specific cyclin-B)
- blos-4 (Biogenesis of lysosome-related organelles complex 1 subunit 4)
- Y57G11C.33 (Ras modification protein ERF4)
- mxl-1 (Max-like protein 1)
- nyn-2 (Zc3h12a-like Ribonuclease NYN domain-containing protein)
- acl-11 (Phospholipid/glycerol acyltransferase domain-containing protein)
- nprl-3 (GATOR complex protein NPRL3)
- asp-19 (Peptidase A1 domain-containing protein)
- snap-1 (Alpha-soluble NSF attachment protein;C2H2-type domain-containing protein)
- mdt-20 (Mediator of RNA polymerase II transcription subunit 20)
- cdk-7 (Cyclin-dependent kinase 7)
- dvc-1 (DNA-dependent metalloprotease dvc-1)
- zhit-1 (HIT-type domain-containing protein)
- nxt-1 (NTF2-related export protein)
- srh-67 (Serpentine Receptor, class H)
- mvb-12 (Multivesicular body subunit 12A)
- swah-1 (ANK_REP_REGION domain-containing protein)
- mif-3 (MIF-like protein mif-3)
- pal-1 (Homeobox protein pal-1)
- F18E3.10 (Serpentine Receptor, class H)
- frh-1 (Frataxin, mitochondrial)
- strd-1 (STE20-related kinase adapter protein strd-1)
- pos-1 (RNA-binding protein pos-1)
- cfap-20 (Cilia- and flagella-associated protein 20)
- rpn-7 (26S proteasome non-ATPase regulatory subunit 6)
- ztf-8 (C2H2-type domain-containing protein)
- fsn-1 (F-box/SPRY domain-containing protein 1)
- tsen-34 (tRNA-intron lyase;tRNA_int_endo domain-containing protein)
- F52C6.3 (Ubiquitin-like domain-containing protein)
- rnf-5 (E3 ubiquitin ligase rnf-5;RING finger protein 5;RING-type E3 ubiquitin transferase)
- tbp-1 (TATA-box-binding protein)
- mel-26 (Protein maternal effect lethal 26;Protein roadkill)
- tsen-54 (tRNA-splicing endonuclease subunit Sen54 N-terminal domain-containing protein)
- cyb-2.2 (Cyclin N-terminal domain-containing protein)
- pgm-3 (Phosphoacetylglucosamine mutase)
- daf-18 (Phosphatidylinositol 3,4,5-trisphosphate 3-phosphatase and dual-specificity protein phosphatase daf-18)
- ccnk-1 (Cyclin-like domain-containing protein)
- trpp-5 (Trafficking protein particle complex subunit 5)
- seld-1 (putative selenide, water dikinase)
- mutd-1 (Biogenesis of lysosome-related organelles complex 1 subunit 5)
- air-1 (Aurora kinase)
- C24F3.2 (protein-tyrosine-phosphatase)
